Organism: Mus musculus
Source: miEAA, miRWalk GO mature

microRNAs (21):
- mmu-miR-106b-5p
- mmu-mir-98
- mmu-miR-294-3p
- mmu-miR-295-3p
- mmu-miR-449a-5p
- mmu-miR-15a-5p
- mmu-miR-124-3p
- mmu-let-7b-5p
- mmu-miR-93-5p
- mmu-miR-16-5p
- mmu-miR-195a-5p
- mmu-miR-291b-3p
- mmu-miR-133a-3p
- mmu-mir-137
- mmu-miR-291a-3p
- mmu-miR-758-3p
- mmu-miR-122-5p
- mmu-miR-145a-5p
- mmu-miR-302d-3p
- mmu-miR-103-3p
- mmu-miR-503-5p

microRNA set: GO0000307 cyclin dependent protein kinase holoenzyme complex
